# cytoplasmic side of plasma membrane

Organism: Caenorhabditis elegans
Source: Gene Ontology annotations
Aspect: cellular component
Evidence codes: IBA biological aspect of ancestor; IDA direct assay; IEA electronic annotation

The leaflet of the plasma membrane that faces the cytoplasm, including any protein embedded in, attached to, or peripherally associated with it.

Genes annotated directly (11):
- dkf-2 (Serine/threonine-protein kinase dkf-2): located in, IDA PMID:17728253
- cav-1 (Caveolin;Caveolin-1): located in, IDA PMID:17913784
- ced-6 (Cell death protein 6): located in, IDA PMID:15744306
- ced-10 (Ras-related protein ced-10): located in, IDA PMID:17227344
- cnt-1 (ANK_REP_REGION domain-containing protein;Arf-GAP with coiled-coil, ANK repeat and PH domain-containing protein 2;Truncated cnt-1): located in, IDA PMID:25383666
- chc-1 (putative clathrin heavy chain 1): located in, IDA PMID:19151157
- cyk-1 (WAPL domain-containing protein): located in, IDA PMID:9645949
- mig-2 (Ras-related C3 botulinum toxin substrate 1;Signal recognition particle protein): located in, IDA PMID:9298900
- sto-3 (Stomatin-3): located in, IEA
- akt-1 (Serine/threonine-protein kinase akt-1): is active in, IDA PMID:25383666
- daf-18 (Phosphatidylinositol 3,4,5-trisphosphate 3-phosphatase and dual-specificity protein phosphatase daf-18): located in, IDA PMID:16950159

Genes annotated directly: is active in, IBA (18):
ave-1, chmp-7, cnk-1, F19C7.8, mlt-8, R12C12.5, rgs-1, rgs-10, rgs-11, rgs-2, rgs-3, rgs-4, rgs-6, rgs-7, rgs-8.1, rgs-8.2, rgs-9, vps-32.1

Further genes annotated to more specific terms (31):
arf-6, ccm-3, egl-26, gck-1, goa-1, gpa-1, gpa-10, gpa-11, gpa-12, gpa-13, gpa-14, gpa-15, gpa-16, gpa-17, gpa-18, gpa-2, gpa-3, gpa-4, gpa-5, gpa-6, gpa-7, gpa-8, gpb-1, gpb-2, gpc-1,
gpc-2, gsa-1, let-653, odr-3, par-3, par-6

Identifier: GO:0009898
Synonyms: internal leaflet of plasma membrane; internal side of plasma membrane
Parent terms: is a cytoplasmic side of membrane; part of plasma membrane
Child terms with annotated genes: extrinsic component of cytoplasmic side of plasma membrane (26); cytoplasmic side of apical plasma membrane (6)
